# glycerol-3-phosphate catabolic process

Organism: Bos taurus
Source: Gene Ontology annotations
Aspect: biological process
Evidence codes: IEA electronic annotation

The chemical reactions and pathways resulting in the breakdown of glycerol-3-phosphate, a phosphoric monoester of glycerol.

Genes annotated directly (1):
- GPD1 (glycerol-3-phosphate dehydrogenase 1): involved in, IEA

Identifier: GO:0046168
Synonyms: glycerol-3-phosphate breakdown; glycerol-3-phosphate catabolism; glycerol-3-phosphate degradation
Parent terms: is a glycerol-3-phosphate metabolic process; is a organophosphate catabolic process; is a carbohydrate derivative catabolic process
